Organism: Homo sapiens
Source: miEAA, miRBase Seed family mature

microRNAs (1):
- hsa-miR-3168

microRNA set: AGUUCUA
